Set: GOBP_INTERLEUKIN_2_MEDIATED_SIGNALING_PATHWAY
Species: Mus musculus
Database: MSigDB 2026.2.Mm, GO biological process
Description: interleukin-2-mediated signaling pathway
Exact source: GO:0038110

Members (15):
Il2ra, Cd7, Il2, Il2rb, Ezr, Stat3, Sectm1a, Jak3, Ptpn2, Il2rg, Sectm1b, Prkaca, Jak1, Ifng, Stat5a
